Curated Gene Ontology annotations of one organism
Evidence codes: EXP inferred from experiment; IDA direct assay; NAS non-traceable author statement

defense response (biological process, GO:0006952)
- P84810 (Lipolysis-activating peptide 1-alpha chain): involved in, IDA PMID:15680238
- P84809 (Lipolysis-activating peptide 1-beta chain): involved in, IDA PMID:15680238

negative regulation of potassium ion transport (biological process, GO:0043267)
- P84744 (Potassium channel toxin alpha-KTx 9.5): involved in, IDA PMID:15165720

positive regulation of lipid catabolic process (biological process, GO:0050996)
- P84810: involved in, IDA PMID:15680238
- P84809: involved in, IDA PMID:15680238

venom-mediated inhibition of voltage-gated potassium channel activity (biological process, GO:0044562)
- C0HJQ2 (Potassium channel toxin alpha-KTx 19.2): involved in, IDA PMID:26398235

potassium channel inhibitor activity (molecular function, GO:0019870)
- C0HJQ2: enables, IDA (has input UniProtKB:P10499; has input UniProtKB:P63142; has input UniProtKB:P15384; has input UniProtKB:P17659; part of venom-mediated inhibition of voltage-gated potassium channel activity) PMID:26398235
- P84744: enables, IDA PMID:15165720

extracellular region (cellular component, GO:0005576)
- P84810: located in, IDA PMID:15680238
- C0HJQ2: located in, IDA PMID:26398235
- P04099 (Alpha-toxin Bot9): located in, EXP PMID:27528512; located in, EXP PMID:6729843
- P84744: located in, NAS PMID:15165720
- P84809: located in, IDA PMID:15680238
- C0HM60 (Toxin Bot33): located in, EXP PMID:36364113
- P0DL62 (Potassium channel toxin alpha-KTx 31.1): located in, EXP PMID:26079392
- P04097 (Neurotoxin 5): located in, EXP PMID:6729843
- P01488 (Alpha-toxin Bot1): located in, EXP PMID:6845379
- P04098 (Neurotoxin 8): located in, EXP PMID:6729843
- C0HLZ7 (RK peptide): located in, EXP PMID:30287364
- P0DQU9 (RK1 peptide): located in, EXP PMID:29366787

Organism: Buthus occitanus tunetanus
